Organism: Homo sapiens
Source: Harmonizome dataset TargetScan Predicted Conserved microRNA Targets
Set type: microRNA
Association: target gene-microRNA associations predicted using conserved miRNA seed sequences
Measurement: association by computational motif search

Genes (297):
TARS3, STXBP5L, TICAM2, VAMP3, TMED7-TICAM2, MSANTD3, HDGF, CHMP5, SYTL2, CFTR, ARK2N, GTF2B, FAM135B, TOX4, NIPSNAP2, PPM1E, FBXL7, TNFAIP1, MOSPD1, SBF2, PRKACB, LFNG, CISD1, FTO, LRRIQ4,
GPM6B, RBIS, NLK, DYNLL2, PREPL, PPP2R5A, GPR83, F2R, TENM1, BPGM, ASAP2, SMG1, YY1, EPC2, RCAN2, HAPLN4, GIPC2, MRE11, METAP2, UNC5C, CCDC43, SPATS2, MRPL42, SRGAP3, NAV2,
XKR5, ATP2C1, ESRRG, LIFR, CCN3, REM2, GDI1, KIF3B, INPP4B, SIRT3, SNIP1, PRDM4, IPO8, UBAP1, TNRC6C, CSRNP2, SCAI, CNTNAP5, MTCP1, ACSL3, ASXL2, PLRG1, ASB8, PPP2R3A, LCORL,
SIAH2, RNF166, PGM2, ABCG1, ITGA10, LIMK1, OAZ3, UBASH3B, TERF2, SGPL1, CCNT2, QKI, SLC35F1, ZNF664, RFXAP, KMT5A, DENND10, COL17A1, PICALM, COL6A3, MOB1B, GABRA4, ACVR1, SAMD12, CITED2,
HTR2C, SPART, NUP50, ACVR1B, CALCR, CD200, PGAP1, ADARB1, ESRP2, AGTR2, EBF2, C3orf70, ANP32E, SLC25A3, GFRA2, ZFAND5, NKAIN2, TSC1, ZNF629, ST18, PCGF2, HAO1, NSD2, RNF214, CCDC140,
ULK2, PARM1, TIMP3, ARFIP2, ENTREP2, SNRNP27, SYNGAP1, S1PR5, HIRA, SETD7, KRAS, KATNBL1, UBAP2L, NSUN4, ADAMTS4, SUV39H1, GABRB2, BAG4, RERE, PMPCB, BICRAL, CSAD, SPATS2L, AMOTL1, SAV1,
STK17A, BEND3, POMC, MYO1C, ZRANB1, ZYG11B, SSX2IP, GTF3C2, HOOK3, PCYOX1, THBD, FXR1, NSG2, BIRC6, LRCH1, ZSWIM6, CPD, KIAA1191, YAF2, NOVA1, DCLK1, TRIM36, BTG1, FAM110B, SDK1,
GID8, PDE4D, MARCHF3, SENP1, HADHB, ARHGEF6, WDR48, HMGXB3, LRRC58, RHBDL3, OSBPL9, SLC30A4, KHDRBS2, INTS6, ACTN1, PRR12, ADAMTS19, LMTK2, SFXN2, WDR26, ING5, DUSP3, SEC62, BFAR, CYP20A1,
LNPK, FZD5, TCEANC2, SPOCK1, CFAP91, AAK1, C14orf119, THSD4, CD28, UACA, LSAMP, ZFHX4, SH2B3, YIPF5, DACH1, LDLRAD3, MED15, TENT5C, ZNF398, RGS3, CDC42EP4, PALS1, TLK2, GNAI2, UNC5B,
GDAP1, RIMS4, LCOR, TMEM167A, BCL11A, CEP350, GRSF1, ACVR2B, RGS7BP, SCARA3, TRAF3, SUB1, ATG7, PIP4K2A, CD93, TMEM106A, ATXN7L1, SH3BGRL2, GPR173, SLC7A11, TRPS1, MYSM1, MEGF9, HECTD4, INO80D,
CTDSPL2, MFAP3L, CIPC, CPEB3, VPS53, RAB22A, PARVA, MAPK1, TET3, CREBZF, SLC7A14, NFAT5, GSK3B, MED1, TAP2, RIMS3, CBX5, SIX4, MTDH, SP1, HLF, RASAL2, TOR1AIP2, RBFOX2, AGPS,
SEC14L2, ZNF148, SEPTIN3, ZNF652, HIC2, SPRED1, CLSPN, GAB2, FBXW2, OPHN1, RAB8B, GK5, KPNA4, TRIQK, ZNF697, RBBP4, ZNF592, ZNF24, LUZP1, ORAI2, PURA, CA5B

Gene list: hsa-miR-384
microRNA 384. microRNAs (miRNAs) are short (20-24 nt) non-coding RNAs that are involved in post-transcriptional regulation of gene expression in multicellular organisms by affecting both the stability and translation of mRNAs. miRNAs are transcribed by RNA polymerase II as part of capped and polyadenylated primary transcripts (pri-miRNAs) that can be either protein-coding or non-coding. The primary transcript is cleaved by the Drosha ribonuclease III enzyme to produce an approximately 70-nt stem-loop precursor miRNA (pre-miRNA), which is further cleaved by the cytoplasmic Dicer ribonuclease to generate the mature miRNA and antisense miRNA star (miRNA*) products. The mature miRNA is incorporated into a RNA-induced silencing complex (RISC), which recognizes target mRNAs through imperfect base pairing with the miRNA and most commonly results in translational inhibition or destabilization of the target mRNA. The RefSeq represents the predicted microRNA stem-loop. [provided by RefSeq, Sep 2009] (NCBI Entrez Gene Database, 494333)
Link: http://www.targetscan.org/cgi-bin/targetscan/vert_70/targetscan.cgi?mirg=hsa-miR-384
